# multivesicular body, internal vesicle lumen (GO:0097489)

Organism: Homo sapiens
Source: miEAA, GO Annotations indirect mature

microRNAs (39):
- hsa-miR-133b
- hsa-miR-218-5p
- hsa-miR-125a-5p
- hsa-miR-302b-3p
- hsa-miR-301b-3p
- hsa-miR-875-5p
- hsa-miR-542-5p
- hsa-miR-21-5p
- hsa-miR-145-5p
- hsa-miR-491-5p
- hsa-miR-1-3p
- hsa-miR-1-5p
- hsa-miR-146a-5p
- hsa-miR-135a-5p
- hsa-miR-155-5p
- hsa-miR-132-3p
- hsa-miR-133a-5p
- hsa-miR-7-1-3p
- hsa-miR-125b-5p
- hsa-miR-137-3p
- hsa-miR-16-5p
- hsa-miR-27b-3p
- hsa-miR-335-5p
- hsa-miR-27a-5p
- hsa-miR-122-5p
- hsa-miR-3622b-5p
- hsa-miR-219a-5p
- hsa-miR-520b-3p
- hsa-miR-133a-3p
- hsa-let-7a-5p
- hsa-miR-30a-5p
- hsa-miR-146b-5p
- hsa-miR-27a-3p
- hsa-miR-200a-3p
- hsa-miR-7-5p
- hsa-miR-574-3p
- hsa-miR-128-3p
- hsa-miR-2861
- hsa-miR-520e-3p
